Organism: Caenorhabditis elegans
Source: Alliance of Genome Resources curated wild-type expression
Further genes annotated only to more specific terms: 1284

Genes expressed here (288):
- wrt-3: (Nematoda Life Stage, in situ reporter) PMID:10523520
- unc-108: (Nematoda Life Stage, in situ reporter) PMID:26291158
- unc-44: (larva Ce, expression assay) PMID:28087624; (embryo Ce, expression assay) PMID:28087624
- set-16: (Nematoda Life Stage, RNA in situ) PMID:29702639
- ptb-1: (Nematoda Life Stage, in situ reporter) PMID:27198602
- srz-94: (Nematoda Life Stage, in situ reporter) PMID:29293491
- unc-23: (3-fold embryo Ce, in situ reporter) PMID:26435886
- gla-3: (Nematoda Life Stage, in situ reporter) PMID:16912277
- nhr-46: (Nematoda Life Stage, in situ reporter) PMID:23586691
- rsbp-1: (Nematoda Life Stage, in situ reporter) PMID:21611156
- reps-1: (Nematoda Life Stage, in situ reporter) PMID:23424658
- ccb-1: (Nematoda Life Stage, in situ reporter) PMID:21878625
- set-26: (Nematoda Life Stage, RNA in situ) PMID:29702639
- trxr-2: (Nematoda Life Stage, in situ reporter) PMID:22836943
- vab-7: (Nematoda Life Stage, immunohistochemistry) PMID:11861469
- eat-3: (Nematoda Life Stage, in situ reporter) PMID:18454199
- unc-9: (Nematoda Life Stage, in situ reporter) PMID:16434400
- sec-6: (Nematoda Life Stage, in situ reporter) PMID:22389680
- cisd-1: (newly molted young adult hermaphrodite Ce, expression assay) PMID:29666474; (larva Ce, expression assay) PMID:29666474
- micu-1: (Nematoda Life Stage, in situ reporter) PMID:31983639
- ric-19: (Nematoda Life Stage, in situ reporter) PMID:26291158
- tps-2: (Nematoda Life Stage, in situ reporter) PMID:23312285
- dmd-6: (Nematoda Life Stage, in situ reporter) PMID:23586691
- swsn-9: (all stages Ce, in situ reporter) PMID:25713357
- klc-2: (Nematoda Life Stage, in situ reporter) PMID:15563606
- cah-5: (Nematoda Life Stage, in situ reporter) PMID:22245567
- unc-116: (Nematoda Life Stage, in situ reporter) PMID:15563606
- gon-1: (Nematoda Life Stage, in situ reporter) PMID:10376599; (Nematoda Life Stage, in situ reporter) PMID:25232106
- lnp-1: (Nematoda Life Stage, in situ reporter) PMID:18279315
- mstr-1: (postembryonic Ce, in situ reporter) PMID:22901814
- lron-11: (Nematoda Life Stage, in situ reporter) PMID:22138642
- pxd-1: (Nematoda Life Stage, in situ reporter) PMID:34549172
- hmp-1: (Nematoda Life Stage, expression assay) PMID:30799241
- tbx-8: (Nematoda Life Stage, in situ reporter) PMID:15102704
- ceh-20: (Nematoda Life Stage, in situ reporter) PMID:17244357
- set-29: (Nematoda Life Stage, RNA in situ) PMID:29702639
- ppm-2: (Nematoda Life Stage, in situ reporter) PMID:24810406
- lgc-55: (Nematoda Life Stage, in situ reporter) PMID:19477154
- nhr-66 (Nuclear hormone receptor family member nhr-66): (Nematoda Life Stage, expression assay) PMID:33259792
- wdr-23: (Nematoda Life Stage, in situ reporter) PMID:23555279
- shl-1: (Nematoda Life Stage, in situ reporter) PMID:14612577
- dnj-11: (Nematoda Life Stage, in situ reporter) PMID:17244357
- plag-15: (all stages Ce, in situ reporter) PMID:34130592
- clh-3: (Nematoda Life Stage, in situ reporter) PMID:10567397
- exl-1: (Nematoda Life Stage, in situ reporter) PMID:16737711; (Nematoda Life Stage, in situ reporter) PMID:14684823
- cwn-1: (Nematoda Life Stage, in situ reporter) PMID:22022276; (Nematoda Life Stage, in situ reporter) PMID:16516839
- lsm-6: (Nematoda Life Stage, immunohistochemistry) PMID:8856663
- acl-6: (Nematoda Life Stage, in situ reporter) PMID:23572076
- cey-1: (Nematoda Life Stage, RNA in situ) PMID:7607073
- pen-2: (Nematoda Life Stage, in situ reporter) PMID:12110170
- aqp-7: (Nematoda Life Stage, in situ reporter) PMID:17229810
- lin-59: (Nematoda Life Stage, RNA in situ) PMID:29702639
- smg-2 (Regulator of nonsense transcripts 1): (Nematoda Life Stage, in situ reporter) PMID:28276441
- die-1: (Nematoda Life Stage, immunohistochemistry) PMID:11456452
- adh-1: (Nematoda Life Stage, in situ reporter) PMID:23312285
- C16E9.2: (Nematoda Life Stage, in situ reporter) PMID:30401764
- cat-4: (Nematoda Life Stage, in situ reporter) PMID:12135927
- ubh-4: (Nematoda Life Stage, in situ reporter) PMID:23770237
- dpy-18: (2-fold embryo Ce, in situ reporter) PMID:25471573; (bean embryo Ce, in situ reporter) PMID:25471573; 4 more
- rnt-1 (Runt-related transcription factor rnt-1): (Nematoda Life Stage, in situ reporter) PMID:17933794
- mel-26: (Nematoda Life Stage, immunohistochemistry) PMID:22621901
- sid-5 (Systemic RNA interference defective protein 5): (Nematoda Life Stage, immunohistochemistry) PMID:22981770
- emb-9: (Nematoda Life Stage, expression assay) PMID:32550405
- gpa-12: (Nematoda Life Stage, in situ reporter) PMID:14657363
- T14B1.1: (Nematoda Life Stage, RNA in situ) PMID:7581456
- F49E2.5: (Nematoda Life Stage, RNA in situ) PMID:7581456
- unc-73: (Nematoda Life Stage, in situ reporter) PMID:9529254
- set-4: (Nematoda Life Stage, RNA in situ) PMID:29702639
- grld-1: (Nematoda Life Stage, in situ reporter) PMID:21037582
- exp-2 (BTB domain-containing protein): (Nematoda Life Stage, in situ reporter) PMID:10617464
- sra-13: (Nematoda Life Stage, in situ reporter) PMID:12736202
- unc-60 (Actin-depolymerizing factor 2): (Nematoda Life Stage, immunohistochemistry) PMID:11901171
- rme-8: (Nematoda Life Stage, immunohistochemistry) PMID:11451999
- pges-2: (Nematoda Life Stage, in situ reporter) PMID:19896965
- pdr-1: (Nematoda Life Stage, in situ reporter) PMID:16204351
- hsp-60: (Nematoda Life Stage, in situ reporter) PMID:28283579
- deb-1: (Nematoda Life Stage, immunohistochemistry) PMID:31068058
- jun-1: (Nematoda Life Stage, in situ reporter) PMID:23586691
- daf-16: (Nematoda Life Stage, in situ reporter) PMID:16442538; (Nematoda Life Stage, in situ reporter) PMID:9353126
- ags-3: (Nematoda Life Stage, in situ reporter) PMID:18629017; (Nematoda Life Stage, in situ reporter) PMID:21832186
- tbb-1 (Tubulin beta chain): (Nematoda Life Stage, in situ reporter) PMID:26291158
- apm-3: (Nematoda Life Stage, in situ reporter) PMID:15995364
- eps-8: (Nematoda Life Stage, in situ reporter) PMID:16688213
- ctn-1: (Nematoda Life Stage, in situ reporter) PMID:20700105; (Nematoda Life Stage, in situ reporter) PMID:22577143
- cam-1 (Tyrosine-protein kinase receptor cam-1): (Nematoda Life Stage, in situ reporter) PMID:28993416
- met-2: (Nematoda Life Stage, RNA in situ) PMID:29702639
- vab-3: (Nematoda Life Stage, in situ reporter) PMID:23586691
- etr-1: (Nematoda Life Stage, in situ reporter) PMID:21611156
- asp-6: (adult Ce, in situ reporter) PMID:17081123
- lin-17: (Nematoda Life Stage, in situ reporter) PMID:23376536
- glo-4 (X-linked retinitis pigmentosa GTPase regulator homolog): (Nematoda Life Stage, in situ reporter) PMID:17698012
- mir-52: (Nematoda Life Stage, in situ reporter) PMID:20421599
- hrpk-1: (all stages Ce, expression assay) PMID:31584932
- catp-8: (Nematoda Life Stage, expression assay) PMID:34197450
- itr-1 (Inositol 1,4,5-trisphosphate receptor itr-1): (Nematoda Life Stage, in situ reporter) PMID:11237590
- ugt-63: (Nematoda Life Stage, in situ reporter) PMID:20929438
- selt-1.1: (all stages Ce, in situ reporter) PMID:28347729
- cct-1: (Nematoda Life Stage, in situ reporter) PMID:9434769
- pef-1: (Nematoda Life Stage, in situ reporter) PMID:11312268
- pac-1: (Nematoda Life Stage, in situ reporter) PMID:7581455
- nhr-80: (Nematoda Life Stage, in situ reporter) PMID:10545240
- glf-1: (Nematoda Life Stage, RNA in situ) PMID:15987632
- linc-5: (Nematoda Life Stage, in situ reporter) PMID:27557708
- met-1: (Nematoda Life Stage, RNA in situ) PMID:29702639
- linc-57: (Nematoda Life Stage, in situ reporter) PMID:27557708
- agef-1: (Nematoda Life Stage, in situ reporter) PMID:22446376
- ptr-25: (Nematoda Life Stage, immunohistochemistry) PMID:11335932
- ttn-1: (Nematoda Life Stage, immunohistochemistry) PMID:12381307
- maco-1: (Nematoda Life Stage, in situ reporter) PMID:26291158
- fhod-1: (Nematoda Life Stage, immunohistochemistry) PMID:22753896
- nhx-1: (Nematoda Life Stage, in situ reporter) PMID:12021279
- pes-7: (adult Ce, in situ reporter) PMID:32101740; (larva Ce, in situ reporter) PMID:32101740
- pek-1: (Nematoda Life Stage, in situ reporter) PMID:16184190
- hsp-90: (Nematoda Life Stage, immunohistochemistry) PMID:19401205
- arl-8: (Nematoda Life Stage, in situ reporter) PMID:20484575
- linc-55: (Nematoda Life Stage, in situ reporter) PMID:27557708
- tax-6 (Serine/threonine-protein phosphatase 2B catalytic subunit): (Nematoda Life Stage, in situ reporter) PMID:15990870; (Nematoda Life Stage, in situ reporter) PMID:11879652
- snt-1: (Nematoda Life Stage, in situ reporter) PMID:26291158
- srp-3 (Serpin domain-containing protein): (Nematoda Life Stage, in situ reporter) PMID:16584183
- cah-4: (Nematoda Life Stage, in situ reporter) PMID:22245567
- pat-3: (Nematoda Life Stage, in situ reporter) PMID:22615577
- mig-15: (Nematoda Life Stage, in situ reporter) PMID:18840424
- nhr-65: (Nematoda Life Stage, in situ reporter) PMID:17244357
- egl-20: (Nematoda Life Stage, in situ reporter) PMID:10619031; (Nematoda Life Stage, in situ reporter) PMID:16516839; 1 more
- unc-104: (Nematoda Life Stage, in situ reporter) PMID:26291158
- hlh-1 (Myoblast determination protein 1 homolog): (Nematoda Life Stage, immunohistochemistry) PMID:9609831
- pezo-1: (Nematoda Life Stage, in situ reporter) PMID:34854875
- cah-3: (Nematoda Life Stage, in situ reporter) PMID:22245567
- bro-1: (Nematoda Life Stage, in situ reporter) PMID:17933794
- mrp-5: (Nematoda Life Stage, in situ reporter) PMID:15522294
- ben-1: (Nematoda Life Stage, in situ reporter) PMID:26291158
- nhr-3: (Nematoda Life Stage, in situ reporter) PMID:18284693
- gpd-2: (Nematoda Life Stage, in situ reporter) PMID:23312285
- lgg-2: (Nematoda Life Stage, in situ reporter) PMID:20523114
- mir-71: (Nematoda Life Stage, in situ reporter) PMID:26430702
- icd-2: (Nematoda Life Stage, in situ reporter) PMID:25126725
- inx-3: (Nematoda Life Stage, immunohistochemistry) PMID:12064609
- stdh-1: (Nematoda Life Stage, in situ reporter) PMID:23312285
- jmjd-1.2: (all stages Ce, immunohistochemistry) PMID:28126843
- clr-1: (Nematoda Life Stage, in situ reporter) PMID:26968353
- hsp-43: (Nematoda Life Stage, immunohistochemistry) PMID:11001875
- ehs-1: (Nematoda Life Stage, in situ reporter) PMID:26291158
- tbb-4: (Nematoda Life Stage, in situ reporter) PMID:26291158
- clp-2 (Calpain catalytic domain-containing protein): (all stages Ce, in situ reporter) PMID:31204564
- daf-5: (Nematoda Life Stage, in situ reporter) PMID:14681186
- set-25: (Nematoda Life Stage, RNA in situ) PMID:29702639
- egl-30: (Nematoda Life Stage, immunohistochemistry) PMID:12925583
- ric-4: (Nematoda Life Stage, in situ reporter) PMID:26291158
- glt-1: (Nematoda Life Stage, in situ reporter) PMID:31015396
- atf-6: (Nematoda Life Stage, in situ reporter) PMID:16184190
- aqp-2: (Nematoda Life Stage, in situ reporter) PMID:17229810
- aak-2: (Nematoda Life Stage, in situ reporter) PMID:19052547
- ced-3: (Nematoda Life Stage, expression assay) PMID:27493871
- shn-1: (Nematoda Life Stage, in situ reporter) PMID:26291158
- wdr-5.1: (Nematoda Life Stage, in situ reporter) PMID:17967446
- svh-2: (Nematoda Life Stage, in situ reporter) PMID:22388962
- fkh-7: (Nematoda Life Stage, in situ reporter) PMID:23586691
- chpf-1: (Nematoda Life Stage, in situ reporter) PMID:26561640
- unc-57: (Nematoda Life Stage, in situ reporter) PMID:26291158
- gly-13: (Nematoda Life Stage, in situ reporter) PMID:9867843
- tbx-9: (Nematoda Life Stage, in situ reporter) PMID:15102704
- sax-3: (Nematoda Life Stage, in situ reporter) PMID:30555000
- mec-5: (Nematoda Life Stage, in situ reporter) PMID:15572111
- gpc-2: (Nematoda Life Stage, in situ reporter) PMID:17284674; (Nematoda Life Stage, in situ reporter) PMID:11867526
- gpa-7: (Nematoda Life Stage, in situ reporter) PMID:10192394
- smg-4: (Nematoda Life Stage, in situ reporter) PMID:11368911
- daf-1: (Nematoda Life Stage, in situ reporter) PMID:10887089
- lev-11: (Nematoda Life Stage, immunohistochemistry) PMID:11901171
- pry-1: (all stages Ce, in situ reporter) PMID:33319173
- ketn-1: (Nematoda Life Stage, immunohistochemistry) PMID:10669599
- tatn-1: (Nematoda Life Stage, in situ reporter) PMID:18227072
- lpr-4: (Nematoda Life Stage, RNA in situ) PMID:15987632
- cul-1: (Nematoda Life Stage, in situ reporter) PMID:17392428
- uggt-1: (Nematoda Life Stage, in situ reporter) PMID:32885150
- tomm-70: (Nematoda Life Stage, in situ reporter) PMID:23727266
- lir-1: (Nematoda Life Stage, in situ reporter) PMID:10224256
- vpr-1: (Nematoda Life Stage, in situ reporter) PMID:22264801
- acr-14: (Nematoda Life Stage, in situ reporter) PMID:17612406; (Nematoda Life Stage, in situ reporter) PMID:15780142
- pfd-6: (all stages Ce, in situ reporter) PMID:30478249
- tba-1: (Nematoda Life Stage, immunohistochemistry) PMID:7742369
- npr-5 (G-protein coupled receptors family 1 profile domain-containing protein): (Nematoda Life Stage, in situ reporter) PMID:35239681
- snb-1: (Nematoda Life Stage, in situ reporter) PMID:26291158
- apl-1: (Nematoda Life Stage, in situ reporter) PMID:26125944; (Nematoda Life Stage, in situ reporter) PMID:17267616
- unc-130 (Forkhead box protein unc-130): (Nematoda Life Stage, in situ reporter) PMID:11018016
- pfk-1.1: (Nematoda Life Stage, in situ reporter) PMID:32853565
- mir-53: (Nematoda Life Stage, in situ reporter) PMID:20421599; (Nematoda Life Stage, in situ reporter) PMID:29481550
- nhr-49: (embryo Ce, in situ reporter) PMID:25474470; (adult Ce, in situ reporter) PMID:25474470; 1 more
- acdh-2: (Nematoda Life Stage, in situ reporter) PMID:26430702
- uev-1: (Nematoda Life Stage, in situ reporter) PMID:21179194
- twk-20: (Nematoda Life Stage, in situ reporter) PMID:11301195
- tps-1: (Nematoda Life Stage, in situ reporter) PMID:23312285
- hsp-6: (Nematoda Life Stage, immunohistochemistry) PMID:11959102
- utx-1: (Nematoda Life Stage, in situ reporter) PMID:21803287
- mml-1: (Nematoda Life Stage, in situ reporter) PMID:27001890
- nmad-1: (Nematoda Life Stage, in situ reporter) PMID:23312285
- gst-4: (Nematoda Life Stage, in situ reporter) PMID:26430702; (Nematoda Life Stage, in situ reporter) PMID:12757851
- sir-2.1: (Nematoda Life Stage, in situ reporter) PMID:19896965
- mom-2: (Nematoda Life Stage, in situ reporter) PMID:23879250
- endu-2: (Nematoda Life Stage, in situ reporter) PMID:30104389; (Nematoda Life Stage, in situ reporter) PMID:33627668
- syd-9: (Nematoda Life Stage, in situ reporter) PMID:16803962; (Nematoda Life Stage, immunohistochemistry) PMID:16803962
- haf-2 (ABC-type antigen peptide transporter): (Nematoda Life Stage, in situ reporter) PMID:15522294
- cah-2: (Nematoda Life Stage, in situ reporter) PMID:22245567
- acr-16: (Nematoda Life Stage, in situ reporter) PMID:15944127
- let-363: (Nematoda Life Stage, in situ reporter) PMID:29515755
- sng-1: (Nematoda Life Stage, in situ reporter) PMID:26291158
- lin-28: (Nematoda Life Stage, in situ reporter) PMID:9054503
- vps-45: (Nematoda Life Stage, in situ reporter) PMID:17235359
- unc-7: (Nematoda Life Stage, immunohistochemistry) PMID:19386917
- vha-12 (V-type proton ATPase subunit B 1): (Nematoda Life Stage, in situ reporter) PMID:22426883
- set-6: (Nematoda Life Stage, RNA in situ) PMID:29702639
- hsp-12.6: (Nematoda Life Stage, in situ reporter) PMID:23312285
- lin-4: (adult Ce, in situ reporter) PMID:25032706; (L3 larva Ce, in situ reporter) PMID:25032706; 1 more
- sra-10: (Nematoda Life Stage, in situ reporter) PMID:7585938
- myrf-1: (Nematoda Life Stage, in situ reporter) PMID:21989027
- shk-1: (Nematoda Life Stage, in situ reporter) PMID:14612577
- unc-39 (Homeobox protein unc-39): (all stages Ce, in situ reporter) PMID:27855782
- pdfr-1 (Calcitonin receptor-like protein 1): (Nematoda Life Stage, RNA in situ) PMID:30024377
- set-18: (Nematoda Life Stage, RNA in situ) PMID:29702639
- icd-1: (Nematoda Life Stage, in situ reporter) PMID:25126725; (Nematoda Life Stage, immunohistochemistry) PMID:12944970
- sup-9: (Nematoda Life Stage, in situ reporter) PMID:11301195
- mthf-1: (Nematoda Life Stage, in situ reporter) PMID:29858166
- bcl-11: (Nematoda Life Stage, in situ reporter) PMID:23586691
- znf-207: (Nematoda Life Stage, in situ reporter) PMID:28553202
- jph-1: (Nematoda Life Stage, in situ reporter) PMID:11708805
- ccdc-55: (Nematoda Life Stage, in situ reporter) PMID:22285439
- C33D9.6: (Nematoda Life Stage, in situ reporter) PMID:23530068
- twk-23: (Nematoda Life Stage, in situ reporter) PMID:11301195
- zyx-1: (Nematoda Life Stage, in situ reporter) PMID:18094057; (Nematoda Life Stage, in situ reporter) PMID:25252943
- lam-3: (Nematoda Life Stage, immunohistochemistry) PMID:12783803
- nid-1: (Nematoda Life Stage, expression assay) PMID:32550405
- trap-2: (Nematoda Life Stage, in situ reporter) PMID:26430702
- pck-2: (Nematoda Life Stage, in situ reporter) PMID:16873502
- mir-57: (Nematoda Life Stage, in situ reporter) PMID:29481550
- unc-11: (Nematoda Life Stage, in situ reporter) PMID:26291158
- rad-8: (Nematoda Life Stage, in situ reporter) PMID:21895890
- set-27: (Nematoda Life Stage, RNA in situ) PMID:29702639
- let-756: (Nematoda Life Stage, in situ reporter) PMID:15199049
- mtm-9: (Nematoda Life Stage, in situ reporter) PMID:21076391
- F15G9.1: (Nematoda Life Stage, in situ reporter) PMID:21611156
- R53.5: (Nematoda Life Stage, in situ reporter) PMID:17244357
- syd-2: (Nematoda Life Stage, in situ reporter) PMID:10517634; (Nematoda Life Stage, in situ reporter) PMID:26291158; 1 more
- set-30: (Nematoda Life Stage, RNA in situ) PMID:29702639
- mef-2: (Nematoda Life Stage, immunohistochemistry) PMID:10882527
- nfyb-1: (all stages Ce, expression assay) PMID:32694663
- unc-62: (Nematoda Life Stage, in situ reporter) PMID:23586691
- let-7: (Nematoda Life Stage, in situ reporter) PMID:26430702; (Nematoda Life Stage, in situ reporter) PMID:12871707
- cebp-1: (Nematoda Life Stage, in situ reporter) PMID:27927209
- haf-6: (Nematoda Life Stage, in situ reporter) PMID:16723499
- dyc-1: (Nematoda Life Stage, in situ reporter) PMID:18094057
- tdp-1: (Nematoda Life Stage, in situ reporter) PMID:22792076
- abce-1: (Nematoda Life Stage, in situ reporter) PMID:15351708
- sax-1: (Nematoda Life Stage, in situ reporter) PMID:10982409
- eef-1A.1 (Elongation factor 1-alpha): (Nematoda Life Stage, in situ reporter) PMID:26430702
- mnp-1: (adult Ce, in situ reporter) PMID:28238735; (larva Ce, in situ reporter) PMID:28238735; 2 more
- mir-1: (Nematoda Life Stage, in situ reporter) PMID:29481550
- hst-2: (Nematoda Life Stage, in situ reporter) PMID:15671174
- vwa-8: (Nematoda Life Stage, expression assay) PMID:32656508
- Y56A3A.22: (Nematoda Life Stage, in situ reporter) PMID:33547005
- nep-2: (Nematoda Life Stage, in situ reporter) PMID:20929849
- unc-14: (Nematoda Life Stage, in situ reporter) PMID:28889102
- sqst-1: (Nematoda Life Stage, in situ reporter) PMID:25126725
- lron-9: (Nematoda Life Stage, in situ reporter) PMID:22138642
- tfg-1: (Nematoda Life Stage, immunohistochemistry) PMID:21478858
- bkip-1: (Nematoda Life Stage, in situ reporter) PMID:21148004
- sur-7: (Nematoda Life Stage, in situ reporter) PMID:14685271
- madd-2: (Nematoda Life Stage, in situ reporter) PMID:20627077
- pkc-3: (Nematoda Life Stage, immunohistochemistry) PMID:9422779
- xrep-4: (Nematoda Life Stage, in situ reporter) PMID:28341649
- unc-64: (Nematoda Life Stage, in situ reporter) PMID:26291158
- unc-68: (Nematoda Life Stage, in situ reporter) PMID:29123133
- ima-3: (Nematoda Life Stage, in situ reporter) PMID:31417366
- coq-8: (Nematoda Life Stage, in situ reporter) PMID:16412698
- cpna-2: (Nematoda Life Stage, in situ reporter) PMID:16038089
- lir-3: (Nematoda Life Stage, in situ reporter) PMID:17244357
- zoo-1: (Nematoda Life Stage, immunohistochemistry) PMID:18718757
- mir-231: (Nematoda Life Stage, in situ reporter) PMID:29481550
- ptp-1: (Nematoda Life Stage, in situ reporter) PMID:11890665
- sax-7: (Nematoda Life Stage, immunohistochemistry) PMID:18791240
- rpom-1: (Nematoda Life Stage, in situ reporter) PMID:31217501
- rbm-5: (Nematoda Life Stage, in situ reporter) PMID:30295127
- unc-6: (Nematoda Life Stage, in situ reporter) PMID:20382828
- tcer-1: (Nematoda Life Stage, in situ reporter) PMID:19749979
- mig-6: (Nematoda Life Stage, immunohistochemistry) PMID:19297413
- lin-53 (putative histone-binding protein lin-53): (Nematoda Life Stage, in situ reporter) PMID:31397537
- myo-3: (Nematoda Life Stage, in situ reporter) PMID:18308937
- cnb-1: (Nematoda Life Stage, in situ reporter) PMID:11879652; (Nematoda Life Stage, in situ reporter) PMID:21611156
- nsf-1: (Nematoda Life Stage, in situ reporter) PMID:26291158
- phg-1: (Nematoda Life Stage, immunohistochemistry) PMID:11955608

Structure: muscle cell
Contractile cell that makes up muscle tissue.
Identifier: WBbt:0003675
Parent terms: is a Cell; part of muscular system
Child terms with annotated genes: striated muscle (30); non-striated muscle (1376); muscle of the reproductive system (280); cloacal muscle (1); body muscle cell (1033)
